Soft Tissue Sarcoma
Homo sapiens, miEAA, HMDD precursor

microRNAs (9):
- hsa-mir-765
- hsa-mir-206
- hsa-mir-485
- hsa-mir-34c
- hsa-mir-381
- hsa-mir-210
- hsa-mir-671
- hsa-mir-34b
- hsa-mir-182
